# negative regulation of hydrolase activity (GO:0051346)

Organism: Danio rerio
Source: FishEnrichr library GO Biological Process GeneRIF
Set type: genes linked to the term through PubMed papers that mention both

Genes (10):
gli2a igf1rb kif7 192346 gli1 nfixa il1b ptena igf1ra sox6
